# superoxide metabolic process

Organism: Homo sapiens
Source: Gene Ontology annotations
Aspect: biological process
Evidence codes: IBA biological aspect of ancestor; IDA direct assay; IEA electronic annotation; IMP mutant phenotype; ISS sequence or structural similarity; TAS traceable author statement

The chemical reactions and pathways involving superoxide, the superoxide anion O2- (superoxide free radical), or any compound containing this species.

Genes annotated directly (16):
- SOD3 (superoxide dismutase 3): involved in, IEA
- NCF1 (neutrophil cytosolic factor 1): involved in, TAS PMID:7938008
- SOD2 (superoxide dismutase 2): involved in, IDA PMID:12551919; IDA PMID:14980699; IEA
- NOX4 (NADPH oxidase 4): involved in, IDA PMID:18760347; IEA
- NOS2 (nitric oxide synthase 2): involved in, ISS
- CYBA (cytochrome b-245 alpha chain): involved in, IMP PMID:1763037; IMP PMID:2243141; IEA
- NOXA1 (NADPH oxidase activator 1): involved in, IMP PMID:20609497; IEA
- CYB5R4 (cytochrome b5 reductase 4): involved in, IDA PMID:10611283; IBA
- CYBB (cytochrome b-245 beta chain): involved in, IDA PMID:12042318; TAS PMID:12716910; IEA
- NCF2 (neutrophil cytosolic factor 2): involved in, TAS PMID:7938008
- SOD1 (superoxide dismutase 1): involved in, IDA PMID:12551919; IEA; ISS
- PREX1 (phosphatidylinositol-3,4,5-trisphosphate dependent Rac exchange factor 1): involved in, TAS PMID:12123595
- SH3PXD2B (SH3 and PX domains 2B): involved in, IDA PMID:19755710; IEA
- SH3PXD2A (SH3 and PX domains 2A): involved in, IDA PMID:19755710; IMP PMID:20609497; IEA
- CCS (copper chaperone for superoxide dismutase): involved in, IEA
- SLC1A1 (solute carrier family 1 member 1): involved in, IEA

Shown not to apply (1):
- NRROS (negative regulator of reactive oxygen species): involved in, ISS

Further genes annotated to more specific terms (25):
- ALOX12 (arachidonate 12-lipoxygenase, 12S type)
- APOA4 (apolipoprotein A4)
- ATP7A (ATPase copper transporting alpha)
- CYGB (cytoglobin)
- DUOX1 (dual oxidase 1)
- DUOX2 (dual oxidase 2)
- EDN1 (endothelin 1)
- MB (myoglobin)
- MT3 (metallothionein 3)
- NCF1B (neutrophil cytosolic factor 1B (pseudogene))
- NCF1C (neutrophil cytosolic factor 1C (pseudogene))
- NCF4 (neutrophil cytosolic factor 4)
- NOS3 (nitric oxide synthase 3)
- NOX1 (NADPH oxidase 1)
- NOX3 (NADPH oxidase 3)
- NOX5 (NADPH oxidase 5)
- NOXO1 (NADPH oxidase organizer 1)
- NQO1 (NAD(P)H quinone dehydrogenase 1)
- PARK7 (Parkinsonism associated deglycase)
- PRDX1 (peroxiredoxin 1)
- PRDX2 (peroxiredoxin 2)
- PRG3 (proteoglycan 3, pro eosinophil major basic protein 2)
- RAC1 (Rac family small GTPase 1)
- RAC2 (Rac family small GTPase 2)
- TAFA4 (TAFA chemokine like family member 4)

Identifier: GO:0006801
Synonyms: oxygen free radical metabolic process; oxygen free radical metabolism; superoxide free radical metabolic process; superoxide free radical metabolism; superoxide metabolism
Parent terms: is a reactive oxygen species metabolic process
Child terms with annotated genes: removal of superoxide radicals (14); superoxide anion generation (23)
